Organism: Homo sapiens
Source: Harmonizome dataset GeneRIF Biological Term Annotations
Set type: biological term
Association: gene-biological term associations from literature-supported statements describing functions of genes
Measurement: association by literature curation

Genes (8):
ABCA4, CASP8, CASP8AP2, GJB2, JAK2, MAPT, TP73, XPC

Gene set: huge
